Gene list: 19061838-TableS8
Species: Homo sapiens
Database: Enrichr library GeneSigDB
Study: PMID:19061838
Set type: gene signatures transcribed from tables of published papers
Resource: https://pubmed.ncbi.nlm.nih.gov/22110038/

Genes (9):
ADH1A ALDH18A1 C1R MCM2 CDC25A RPL28 FARSA SLC27A5 PPAT
